Organism: Homo sapiens
Source: Harmonizome dataset GeneRIF Biological Term Annotations
Set type: biological term
Association: gene-biological term associations from literature-supported statements describing functions of genes
Measurement: association by literature curation

Genes (13):
BDNF, MUC16, EGFR, PTH, CRP, CYP2D6, COL7A1, LIPC, GIPR, CTLA4, HTT, F2, F8

Gene list: observational
